# GTPase complex

Organism: Escherichia coli K-12
Source: Gene Ontology annotations
Aspect: cellular component
Evidence codes: IPI physical interaction

A protein complex which is capable of GTPase activity.

Genes annotated directly (2):
- hypA (hydrogenase 3 Ni(2(+)) incorporation protein HypA): part of, IPI PMID:27951644
- hypB (hydrogenase isoenzymes Ni(2(+)) incorporation protein HypB): part of, IPI PMID:27951644

Identifier: GO:1905360
Parent terms: is a catalytic complex
